Organism: Canis lupus familiaris
Source: Gene Ontology annotations
Aspect: biological process
Evidence codes: IEA electronic annotation

Genes annotated directly (1):
- ATN1 (atrophin 1): involved in, IEA

Further genes annotated to more specific terms (3):
CRB2, NHERF1, WDR1

GO term: maintenance of cell polarity
The maintenance of established anisotropic intracellular organization or cell growth patterns.
Identifier: GO:0030011
Parent terms: is a establishment or maintenance of cell polarity
Child terms with annotated genes: maintenance of apical/basal cell polarity (3)
